GO term: regulation of hormone metabolic process
Species: Mus musculus
Database: Gene Ontology annotations
Description: Any process that modulates the frequency, rate or extent of the chemical reactions and pathways involving any hormone.
Identifier: GO:0032350
Synonyms: regulation of hormone metabolism
Parent terms: is a regulation of hormone levels; is a regulation of metabolic process
Regulates: regulates hormone metabolic process
Child terms with annotated genes: regulation of glucocorticoid metabolic process (14); regulation of aldosterone metabolic process (9); negative regulation of hormone metabolic process (9); positive regulation of hormone metabolic process (28); regulation of hormone biosynthetic process (30); regulation of retinoic acid biosynthetic process (7); regulation of thyroid hormone generation (8)
Aspect: biological process
Evidence codes: IEA electronic annotation; IMP mutant phenotype; ISO sequence orthology

Genes annotated directly (5):
- Fshr (follicle stimulating hormone receptor): acts upstream of or within, IMP PMID:12204217; IMP PMID:12801993; IMP PMID:14502087; IMP PMID:14552897
- Gnb3 (guanine nucleotide binding protein (G protein), beta 3): involved in, IEA; ISO
- Myt1 (myelin transcription factor 1): acts upstream of or within, IMP PMID:17928203
- Tcf7l2 (transcription factor 7 like 2, T cell specific, HMG box): involved in, ISO
- Zmpste24 (zinc metallopeptidase, STE24): acts upstream of or within, IMP PMID:18443001

Further genes annotated to more specific terms (48):
Stub1, Bmp5, Cyp17a1, Rdh1, Wnt4, Atp1a1, Bmp2, Dgkq, Prmt3, Gh, Clcn2, Igf2, Rdh9, Nr5a2, Dab2, Bmp6, Duox1, Cacna1a, H6pd, Ffar3, Lhcgr, Hpn, Pomc, Igf1, Hif1a,
Duoxa2, Arnt, Slco1c1, Ctns, Rest, Gal, Igf1r, Rdh10, Gata3, Duoxa1, Stc2, Egr1, Por, Nr3c1, Pax8, Dkk3, Mc2r, Pde8b, Rdh19, Kcnma1, Rdh16f2, Ppargc1a, Rdh16
